cytoskeletal motor activity
Arabidopsis thaliana, Gene Ontology annotations

Generation of force resulting in movement, for example along a microfilament or microtubule, or in torque resulting in membrane scission or rotation of a flagellum. The energy required is obtained either from the hydrolysis of a nucleoside triphosphate or by an electrochemical proton gradient (proton-motive force).

Identifier: GO:0003774
Parent terms: is a molecular_function
Child terms with annotated genes: microfilament motor activity (17); microtubule motor activity (63)
Aspect: molecular function
Evidence codes: IEA electronic annotation; ISS sequence or structural similarity

Genes annotated directly (19):
- AT1G42680 (P-loop containing nucleoside triphosphate hydrolases superfamily protein): enables, IEA
- AT5G53310 (myosin heavy chain-like protein): enables, IEA
- ATM1 (myosin 1): enables, IEA; ISS PMID:11516337
- ATM2 (myosin 2): enables, IEA; ISS PMID:11516337
- MYA1 (myosin 1): enables, IEA; ISS PMID:11516337
- MYA2 (myosin 2): enables, IEA; ISS PMID:11516337
- VIIIA (P-loop containing nucleoside triphosphate hydrolases superfamily protein): enables, IEA; ISS PMID:11516337
- VIIIB (P-loop containing nucleoside triphosphate hydrolases superfamily protein): enables, IEA; ISS PMID:11516337
- XI-I (myosin): enables, IEA; ISS PMID:11516337
- XIA (myosin XI A): enables, IEA; ISS PMID:11516337
- XIB (myosin XI B): enables, IEA; ISS PMID:11516337
- XIC (Myosin family protein with Dil domain-containing protein): enables, IEA; ISS PMID:11516337
- XID (myosin XI D): enables, IEA; ISS PMID:11516337
- XIE (Myosin family protein with Dil domain-containing protein): enables, IEA; ISS PMID:11516337
- XIF (myosin-like protein XIF): enables, IEA; ISS PMID:11516337
- XIG (myosin-like protein XIG): enables, IEA; ISS PMID:11516337
- XIH (Myosin family protein with Dil domain-containing protein): enables, IEA; ISS PMID:11516337
- XIJ (P-loop containing nucleoside triphosphate hydrolases superfamily protein): enables, IEA; ISS PMID:11516337
- XIK (myosin family protein with Dil): enables, IEA; ISS PMID:11516337

Further genes annotated to more specific terms (63):
ARK2 ARK3 AT1G09170 AT1G18410 AT1G18550 AT1G20060 AT1G21730 AT1G55550 AT1G63640 AT1G72250 AT1G73860 AT2G21300 AT2G21380 AT2G22610 AT2G28620 AT2G36200 AT2G37420 AT2G47500 AT3G10180 AT3G10310 AT3G12020 AT3G16060 AT3G20150 AT3G44050 AT3G45850
AT3G49650 AT3G51150 AT3G63480 AT4G14330 AT4G15885 AT4G24170 AT4G38950 AT4G39050 AT5G02370 AT5G06670 AT5G23910 AT5G27550 AT5G27950 AT5G33300 AT5G41310 AT5G42490 AT5G60930 AT5G66310 ATK1 ATK2 ATK3 ATK4 ATK5 FRA1 HIK
KAC1 KAC2 KICP-02 KINESIN-12B KINESIN-13A KP1 MRH2 PAKRP1 POK1 POK2 TES ZCF125 ZWI
